dementia
Homo sapiens, Harmonizome dataset DISEASES Experimental Gene-Disease Association Evidence Scores

A cognitive disorder resulting from a loss of brain function affecting memory, thinking, language, judgement and behavior. (Human Disease Ontology, DOID_1307)

Set type: disease
Association: gene-disease associations by integrating evidence from experimental studies
Measurement: genetic association by data aggregation from genome-wide association and other genetic association studies

Genes (200):
MS4A5, BCAM, APOC1, HMGA2, TMEM106B, BCL3, MS4A4A, SYK, GAB2, FRMD4A, MTHFD1L, CR1, CLU, EPHA1, PICALM, CYP19A1, CD33, PPP1R37, SORL1, ABCA7, CEACAM16, GLIS3, CD2AP, SRRM4, ZNF292,
BCHE, EDAR, SCARA3, EMC1, LINC00619, UPP2, APOC4, IRS1, NECTIN2, GRIN2B, PCDH11X, CELF2, EFNA5, SLC8A1, PPP1R3B, F13A1, SELP, EXOC1, PCED1B, WDR1, CLPTM1, DTWD2, CCR3, UNC5C, DCHS2,
RFC3, VSNL1, BOK, TMEM74, CADPS2, CDH4, SHB, CMAS, RBBP6, NALCN, KLHL23, PRUNE2, CLEC16A, GLYATL3, EDIL3, LUZP2, FGF10, RFPL3, WFDC2, TTLL7, BIN1, MS4A6A, ITGA1, MPZL1, ATP8B4,
APOE, MUC21, EPC2, MMP12, SPTLC3, FARP1, LRRFIP2, ATXN7L1, RSPO2, STXBP6, ATP6V1C1, BIRC3, TOMM40, CSMD2, MSX1, CCDC134, SLC44A5, AEBP2, TNRC6C, ADCY8, CNTN5, LMOD3, RELN, MROH8, PALM2AKAP2,
TMEM38B, ZNF326, SCAMP1, ZBP1, ZNF221, PLEKHG5, DNAH11, SLC4A1AP, PLXNA4, MPP7, NCR2, NFIB, CDC42EP3, RORA, LRAT, CDON, TLE1, FRMD6, PRSS55, ADAMTS9, ARID1B, PTMAP5, UTP20, SPTLC1, IKZF1,
MAGI2, RBMS3, DMXL1, HRK, CUBN, PUM3, RMP64, CFAP45, STK24, STX2, GDA, PRR23E, LINC00588, CSNK1G3, SLITRK3, VPS13B, DOK5, PAK2, MYOF, SLC2A9, CCNG1, PDS5B, ZNF28, ZNF320, CAND1,
ROR1, RNF6, DIAPH3, S100A6, CLVS1, PAX2, PCNX1, POLN, RPN2, COL13A1, MS4A4E, HMGB1, SLC17A2, DAB1, MGST3, ME2, STAG2, EMSY, BRINP3, GFRA2, MRPL14, ARSB, NAV1, KLHL29, CNTNAP4,
PROX1, TRAM1L1, CDH8, DIP2C, BASP1, PKHD1, NME9, SEC11C, PITPNC1, SASH1, PHLPP2, STK11, SCAF11, SLC28A1, HAS2, UTS2B, ST6GAL2, DISC1, MAL2, RAD51AP2, NCAM1, SPMIP7, ABCA1, CNTNAP2, CHL1
